macular degeneration
Mus musculus, Rat Genome Database disease ontology annotations

A retinal degeneration characterized by gradual deterioration of light-sensing cells in the tissues at the back of the eye and has symptom vision loss.

Identifier: DOID:4448
Synonyms: macular degeneration of retina; macular degenerations; macular dystrophies; macular dystrophy; MACULAR DYSTROPHY WITH OR WITHOUT CONE DYSFUNCTION; MACULAR DYSTROPHY WITH OR WITHOUT EXTRAOCULAR FEATURES
Parent terms: is a retinal degeneration; is a Diseases of the Aged
Child terms with annotated genes: occult macular dystrophy (4); vitelliform macular dystrophy (6); bestrophinopathy (2); patterned macular dystrophy (4); retinitis pigmentosa 91 (3); retinal macular dystrophy (4); Sorsby's fundus dystrophy (1); congenital hypotrichosis with juvenile macular dystrophy (1); ectodermal dysplasia, ectrodactyly, and macular dystrophy syndrome (1); Kuhnt-Junius degeneration (32); degeneration of macula and posterior pole (74); macular retinal edema (16); X-Linked Macular Dystrophy (1); Geographic Atrophy (3); Macular Dystrophy with Central Cone Involvement (1); Macular Degeneration, Early-Onset (1)
Evidence codes: IAGP association of genotype and phenotype; IEP expression pattern; IGI genetic interaction; IMP mutant phenotype; ISO sequence orthology

Genes annotated directly (100):
- Glmn (glomulin, FKBP associated protein): ISO from ClinVar PMID:25741868
- Abca4 (ATP-binding cassette, sub-family A member 4): ISO from ClinVar PMID:10090887; ISO from CTD PMID:16968212 | susceptibility, ISO PMID:9295268
- Cacng3 (calcium channel, voltage-dependent, gamma subunit 3): susceptibility, ISO PMID:21169531
- Srsf10 (serine and arginine-rich splicing factor 10): ISO PMID:24098751
- Adamts2 (ADAM metallopeptidase with thrombospondin type 1 motif 2): ISO from ClinVar PMID:25741868
- Topors (topoisomerase I binding, arginine/serine-rich): ISO from ClinVar PMID:25741868
- Tra2b (transformer 2 beta): ISO PMID:24098751
- Cx3cr1 (C-X3-C motif chemokine receptor 1): IGI PMID:17652758; ISO PMID:15208270; ISO PMID:15944936; 1 more
- Hic1 (hypermethylated in cancer 1): ISO from CTD PMID:30742112
- Ccr2 (C-C motif chemokine receptor 2): ISO PMID:16857270
- Kdr (kinase insert domain protein receptor): IMP PMID:21731737 | treatment, ISO PMID:24365177
- Sqstm1 (sequestosome 1): ISO from CTD PMID:23922739
- Mir23a (microRNA 23a): ISO PMID:21693609
- Sirt1 (sirtuin 1): ISO PMID:21890195
- Cd36 (CD36 molecule): IAGP PMID:18288886
- mt-Nd4 (NADH dehydrogenase 4, mitochondrial): ISO PMID:19434233
- Dyrk1a (dual-specificity tyrosine phosphorylation regulated kinase 1a): ISO from ClinVar PMID:25944381
- Afg3l2 (AFG3-like AAA ATPase 2): ISO from ClinVar PMID:20725928
- Ap5b1 (adaptor-related protein complex 5, beta 1 subunit): ISO from ClinVar PMID:25741868
- Cfi (complement component factor i): ISO from CTD PMID:23685748; ISO PMID:23685748 | disease progression, ISO PMID:22815349
- Cnga3 (cyclic nucleotide gated channel alpha 3): ISO from ClinVar PMID:11536077
- Rlbp1 (retinaldehyde binding protein 1): ISO from CTD PMID:30742112
- Cdhr1 (cadherin-related family member 1): ISO from ClinVar PMID:23044944
- Cryab (crystallin, alpha B): treatment, ISO PMID:25483086
- Rpgr (retinitis pigmentosa GTPase regulator): ISO from ClinVar PMID:10932196; ISO from CTD PMID:12160730
- Timp3 (tissue inhibitor of metalloproteinase 3): ISO from CTD PMID:26691988
- Camta1 (calmodulin binding transcription activator 1): ISO from ClinVar PMID:25741868
- Atic (5-aminoimidazole-4-carboxamide ribonucleotide formyltransferase/IMP cyclohydrolase): ISO from ClinVar PMID:15114530
- Cdkn1a (cyclin dependent kinase inhibitor 1A): ISO PMID:20054800
- Serping1 (serine (or cysteine) peptidase inhibitor, clade G, member 1): ISO PMID:20576771; ISO PMID:21852020 | susceptibility, ISO PMID:20606025
- Impg1 (interphotoreceptor matrix proteoglycan 1): ISO from ClinVar PMID:28041643
- Mir184 (microRNA 184): ISO from CTD PMID:35690295
- Rp1l1 (retinitis pigmentosa 1 homolog like 1): ISO from ClinVar PMID:20826268
- Pde6b (phosphodiesterase 6B, cGMP, rod receptor, beta polypeptide): ISO from ClinVar PMID:25741868
- Flt1 (FMS-like tyrosine kinase 1): IMP PMID:21731737
- Prph2 (peripherin 2): ISO from ClinVar PMID:10627133; ISO PMID:14557182; ISO PMID:20335603
- Impg2 (interphotoreceptor matrix proteoglycan 2): ISO from ClinVar PMID:20673862
- Hspa8 (heat shock protein family A (Hsp70) member 8): ISO PMID:19684010
- Ptch1 (patched 1): ISO from ClinVar PMID:25741868
- Pon1 (paraoxonase 1): ISO PMID:23432778 | susceptibility, ISO PMID:22956172; ISO PMID:23538572
- Bmp4 (bone morphogenetic protein 4): ISO PMID:19158083
- C1qtnf5 (C1q and tumor necrosis factor related protein 5): ISO from CTD PMID:16123441
- Cep290 (centrosomal protein 290): ISO from ClinVar PMID:16909394
- Sod1 (superoxide dismutase 1, soluble): IMP PMID:16844785 | susceptibility, ISO PMID:23848218
- Ush2a (usherin): ISO from ClinVar PMID:10090909; ISO from ClinVar PMID:10729113
- Mmp9 (matrix metallopeptidase 9): ISO PMID:22490043 | severity, ISO PMID:22773904
- Ccl2 (C-C motif chemokine ligand 2): IEP PMID:24142887; IGI PMID:17652758; IMP PMID:14566334; 1 more | severity, ISO PMID:22172228
- Gphn (gephyrin): ISO from ClinVar PMID:16269441
- Tnfrsf10b (tumor necrosis factor receptor superfamily, member 10b): ISO from CTD PMID:21909106
- Efemp1 (epidermal growth factor-containing fibulin-like extracellular matrix protein 1): IMP PMID:17666404; ISO PMID:12242346
- C9 (complement component 9): ISO from CTD PMID:24036952
- Thrb (thyroid hormone receptor beta): ISO from ClinVar PMID:25741868
- Mmp2 (matrix metallopeptidase 2): susceptibility, ISO PMID:18359774
- Adipor1 (adiponectin receptor 1): ISO PMID:22387454
- Ubap1l (ubiquitin-associated protein 1-like): ISO from ClinVar PMID:25741868
- Bax (BCL2-associated X protein): ISO PMID:20054800
- Ercc2 (excision repair cross-complementing rodent repair deficiency, complementation group 2): susceptibility, ISO PMID:20375340
- Tlr4 (toll-like receptor 4): ISO from CTD PMID:15829498 | susceptibility, ISO PMID:15829498
- Htra1 (HtrA serine peptidase 1): ISO from ClinVar PMID:18164066
- Il17a (interleukin 17A): ISO PMID:21762495 | susceptibility, ISO PMID:25028103
- Esr1 (estrogen receptor 1 (alpha)): ISO PMID:17325140
- Gsr (glutathione reductase): ISO PMID:7803358
- Cdkn1b (cyclin dependent kinase inhibitor 1B): ISO PMID:20054800
- Cfb (complement factor B): ISO from ClinVar PMID:1577763; ISO from CTD PMID:16518403; ISO PMID:18806293; 4 more | susceptibility, ISO PMID:22232432
- Apoe (apolipoprotein E): ISO from GAD PMID:15118671; ISO PMID:16079201; ISO from CTD PMID:16453339 | susceptibility, ISO PMID:12567264; ISO PMID:19384966
- Slc16a8 (solute carrier family 16 (monocarboxylic acid transporters), member 8): ISO from CTD PMID:26691988
- Cfh (complement component factor h): ISO from CTD PMID:16518403; ISO PMID:17517971; ISO PMID:21909106; 1 more | disease progression, ISO PMID:17456821 | susceptibility, ISO PMID:16379025; ISO PMID:16877387; ISO PMID:23362846; 1 more
- mt-Ts2 (tRNA serine 2, mitochondrial): ISO from ClinVar PMID:25741868
- Rab28 (RAB28, member RAS oncogene family): ISO from ClinVar PMID:23746546
- mt-Tl1 (tRNA leucine 1, mitochondrial): ISO from ClinVar PMID:10799437
- Best1 (bestrophin 1): ISO from ClinVar PMID:10331951; ISO from ClinVar PMID:10737974; ISO PMID:9662395
- Tyr (tyrosinase): ISO from ClinVar PMID:25577957
- Ppargc1a (peroxisome proliferative activated receptor, gamma, coactivator 1 alpha): ISO PMID:23335958
- Nfe2l2 (nuclear factor, erythroid derived 2, like 2): IMP PMID:21559389; ISO PMID:23276910
- Crx (cone-rod homeobox): ISO from ClinVar
- Parp12 (poly (ADP-ribose) polymerase family, member 12): ISO from CTD PMID:30742112
- Bad (BCL2-associated agonist of cell death): severity, ISO PMID:22773904
- Mbd2 (methyl-CpG binding domain protein 2): IMP PMID:24939308
- Prdm13 (PR domain containing 13): ISO from ClinVar PMID:25741868
- Nmnat1 (nicotinamide nucleotide adenylyltransferase 1): ISO from CTD PMID:22842229
- Serpinf1 (serine (or cysteine) peptidase inhibitor, clade F, member 1): ISO PMID:16019000; ISO PMID:21191149
- Cerkl (ceramide kinase-like): ISO from ClinVar PMID:25741868
- Samd7 (sterile alpha motif domain containing 7): ISO from OMIM; ISO from ClinVar PMID:25741868
- Ercc6 (excision repair cross-complementing rodent repair deficiency, complementation group 6): ISO from CTD PMID:16754848 | onset, ISO PMID:21072178
- Nqo1 (NAD(P)H dehydrogenase, quinone 1): ISO PMID:23276910
- C2 (complement C2): ISO from ClinVar PMID:1577763; ISO from CTD PMID:16518403; ISO PMID:17576744 | susceptibility, ISO PMID:16518403; ISO PMID:18806293; ISO PMID:22232432; 1 more
- Sod2 (superoxide dismutase 2, mitochondrial): IMP PMID:17898259
- Vegfa (vascular endothelial growth factor A): ISO from CTD PMID:15788408
- Gstm5 (glutathione S-transferase, mu 5): ISO PMID:22410570
- Crp (C-reactive protein, pentraxin-related): ISO PMID:16225921 | susceptibility, ISO PMID:20346514
- Eln (elastin): ISO PMID:16123400
- C3 (complement component 3): IMP PMID:23747511; ISO from CTD PMID:17767156; ISO PMID:18325906; 1 more
- Atf6 (activating transcription factor 6): ISO from ClinVar
- Fas (Fas cell surface death receptor): severity, ISO PMID:9488273
- Opa1 (OPA1, mitochondrial dynamin like GTPase): ISO from ClinVar PMID:11440989
- Crb1 (crumbs family member 1, photoreceptor morphogenesis associated): IAGP PMID:24432192; ISO from ClinVar PMID:29391521
- Kcnv2 (potassium channel, subfamily V, member 2): ISO from ClinVar PMID:25741868
- Serpine1 (serine (or cysteine) peptidase inhibitor, clade E, member 1): ISO PMID:17675241
- Gstm1 (glutathione S-transferase, mu 1): ISO PMID:22410570 | susceptibility, ISO PMID:21212706
- Naa10 (N(alpha)-acetyltransferase 10, NatA catalytic subunit): ISO from ClinVar PMID:25741868

Shown not to apply (12):
- Apoe : no association, ISO PMID:10859513
- C2 : no association, ISO PMID:19169232; ISO PMID:22273503; ISO PMID:23112567
- Ccr2 : no association, ISO PMID:18172114
- Cfb : no association, ISO PMID:18806293; ISO PMID:22273503
- Cfh : no association, ISO PMID:16710702
- Cfi : no association, ISO PMID:23900096
- Cx3cr1 : no association, ISO PMID:22816662; ISO PMID:25050486
- Efemp1 : no association, IMP PMID:17872905
- Mmp2 : no association, ISO PMID:23536957
- Pon1 : no association, ISO PMID:15488805; ISO PMID:15774926
- Serping1 : no association, ISO PMID:19169411; ISO PMID:20606025; ISO PMID:21526158
- Tlr4 : no association, ISO PMID:18172114; ISO PMID:19628747

Further genes annotated to more specific terms (61):
Abcb4 Alms1 Anxa5 Apoh Capn5 Cd46 Cdh3 Cfhr1 Cfhr2 Chst5 Clec3b Clu Cngb3 Col2a1 Cryba1 Cst3 Ctnna1 Dct Elac2 Elovl4 Epo Fbln5 Fbn2 Fgd6 Fgf2
Fgfr1 Flvcr1 Gstp1 Gstt1 Hgsnat Hif1a Hmcn1 Igf1 Igf1r Igfbp2 Il6 Il6ra Loxl1 Lrit3 Mapk8 Mapkapk3 Mc1r Mfsd8 Mir210 Mthfr Ndp Nos3 Pdgfb Pdgfrb Prom1
Rdh8 Rp2 Saxo6 Ski Snrnp200 Timp1 Timp2 Tlr2 Tlr3 Vldlr Vps13b
